Gene set: Human betaherpesvirus 6 U73, origin binding protein (gene: U73)
Species: Homo sapiens
Database: Enrichr library Virus-Host PPI P-HIPSTer 2020
Set type: human proteins that interact, or are predicted to interact, with a virus or viral protein
Resource: http://phipster.org/

Genes (34):
ARRB2 ATM BRCA1 CHD2 DDX18 DDX3X DDX47 DHX9 EIF4A1 EIF4A2 EIF4A3 EIF4G3 ELAVL1 ERCC6L2 ESR1 GRB2 HNRNPM HNRNPR MAGOH MAGOHB PABPC1 PAICS PDCD4 SIRT1 SMARCA5
SMARCAD1 SRC STAT1 STAT3 TK1 VCP YWHAG YWHAQ YWHAZ
